NK-92MI
Homo sapiens, Harmonizome dataset COSMIC Cell Line Gene Mutation Profiles

disease: IL-2 independent, cytotoxic to a wide range of malignant cells (Cell Line Ontology, CLO_0008178)

Set type: cell line
Association: gene-cell line associations by mutation of gene in cell line
Measurement: gene mutation by data aggregation

Genes (373):
ABCA1, ABCC10, ABCC3, ACOT9, ACSS3, ACY3, ADAMTS16, ADAMTSL2, ADGB, ADGRG3, ADGRL2, ADIG, AEBP1, AFDN, AFM, AGBL4, AKAP13, AKR1B10, ALPK1, ANKRD17, ANKRD34B, ANKS4B, ANO4, APOB, APOBEC3B,
AQP12B, AQP9, ARHGAP21, ARHGAP35, ARHGAP42, ASIC2, ATM, ATOH8, ATP8A2, BAIAP2L1, BAIAP2L2, BBS10, BCL11A, BCL7C, BCOR, BEND5, BIN2, BMP4, C1R, CACNA1H, CASKIN2, CASZ1, CCDC180, CCDC33, CCDC77,
CCDC81, CCKAR, CCL16, CCL3, CCR9, CD48, CEMIP2, CENATAC, CENPF, CEP63, CFHR4, CGN, CHD1, CHM, CHRNA6, CIITA, CIZ1, CKAP5, CLDN17, CLTCL1, CLU, CMYA5, CNTNAP3B, COL12A1, COL1A2,
COL22A1, COL4A4, COL5A3, CORO2B, COX5B, CPT1B, CREBBP, CSMD3, CTSK, CYP2C9, CYP3A7, DCLRE1B, DENND1C, DENND2A, DGKZ, DHX57, DNAH1, DNAH6, DNAH7, DRC9, DSE, DST, DTX3L, DUOX2, DVL3,
EFNB2, ENPP3, ENTREP1, EPB42, EPHA3, EPHA6, ERO1A, EXOC3, FAM182B, FAM193A, FAM24B, FAM50A, FANCM, FARSA, FBN3, FBXO38, FBXW8, FCHO2, FGG, FGGY, FHOD1, FKBP6, FLNB, FOXC1, FRAS1,
FRG2, FSHR, GALNT11, GASK1B, GATA5, GEM, GIGYF1, GLI1, GLP1R, GOLGA4, GOLM1, GPATCH11, GRIK2, GRK3, GRM1, GRM4, H3C7, HDGFL1, HERC2, HHAT, HINT1, HIVEP1, HSF1, IFITM5, IL19,
IL2, IL7R, INTS11, IQCJ, IQCJ-SCHIP1, IRX1, ITGAV, JPH3, KCNA4, KCNH8, KCNN3, KIAA1671, KMT2D, KRT85, KRTAP5-10, KRTAP5-8, LAMA2, LAMA3, LILRB1, LILRB2, LIMCH1, LOC541473, LPA, LRP1, LRP1B,
LRP2, LRRC41, LSS, LYNX1, MACF1, MAGEC1, MAGED1, MAMLD1, MAP2, MAPK7, MARF1, MATN2, MCAM, METTL1, MGAM, MMAA, MMP16, MPEG1, MROH2B, MUC19, MUC4, MUC6, MUCL3, MYBL2, MYO18A,
MYO1E, NAALADL1, NANOG, NAV2, NCAPG2, NDUFA12, NES, NETO1, NEXN, NFIL3, NGEF, NGFR, NLRP12, NOVA2, NRF1, NRIP2, NXPE2, NXPE4, OBSCN, OGT, OR1M1, OR2L8, OR2T3, OR52A1, OR5D14,
OR5L1, OR6C65, ORC5, ORM1, OTUD7B, PABPC1, PAIP1, PAX3, PCDHA1, PCDHA7, PCDHB1, PCLO, PCM1, PGBD4, PHF20L1, PHF3, PHIP, PHKA1, PIDD1, PIGX, PKDREJ, PKNOX1, PLCB1, PLTP, PLXNA1,
POLD3, PPHLN1, PPP2R5B, PPP6R2, PRB4, PRDM1, PRDX5, PRKAG3, PROP1, PSG6, PSMD2, PTPN4, PTPRN2, PURG, PYGL, RAB29, RAB3D, RAC3, RANBP2, RAP1B, RAPGEF1, RASSF3, RBM12B, RBMXL3, RELN,
REV3L, RFTN1, RHOJ, RIF1, RIMKLA, RIN2, RMND5B, RNF213, ROBO2, ROS1, RPS6KL1, RTL1, SASS6, SATB1, SCYL2, SEC24D, SEMA4B, SEMA6B, SESTD1, SETD4, SGK2, SH3RF1, SHTN1, SIRT3, SLC24A1,
SLC25A46, SLC6A7, SLC7A2, SMC3, SMPDL3A, SNRK, SOAT2, SOWAHB, SOX6, SP2, SPAG17, SPICE1, SPRR1B, SPTBN4, SRCAP, SSU72, STRADA, SULT2A1, TACC2, TAPT1, TBC1D22B, TCP10L2, TECPR2, TEX15, THBD,
THSD7B, TIMP2, TLN2, TLR4, TNK2, TP53, TRANK1, TRERF1, TRIM58, TRIM64B, TRIM69, TRPA1, TSPAN33, TTC28, TTLL4, TTN, TUBE1, UBR5, UGT1A6, UIMC1, USH2A, USP43, UTRN, UXT, VAV3,
VCAN, VPS13A, VTN, WDR17, WDR43, WDR86, WWC3, ZACN, ZBTB41, ZMYND8, ZNF100, ZNF135, ZNF142, ZNF212, ZNF256, ZNF292, ZNF343, ZNF358, ZNF441, ZNF483, ZNF546, ZNF600, ZNF721
